COPII receptor activity
Xenopus tropicalis, Gene Ontology annotations

Binding specifically to a substance (cargo) to deliver it to a COPII transport vesicle. Cargo receptors span a membrane (either the plasma membrane or a vesicle membrane), binding simultaneously to cargo molecules and coat adaptors, to efficiently recruit soluble proteins to nascent vesicles.

Identifier: GO:0097020
Parent terms: is a cargo receptor activity
Aspect: molecular function
Evidence codes: IBA biological aspect of ancestor; IEA electronic annotation

Genes annotated directly (1):
- tex261 (testis expressed 261): enables, IEA; IBA
